Drugs and their targets in the Therapeutic Target Database (DSigDB)
Organism: Homo sapiens

CHEMBL412939: inhibitor of OPRL1
CHEMBL233721: inhibitor of OPRL1
CHEMBL414541: inhibitor of OPRL1
CHEMBL506825: inhibitor of OPRL1
CHEMBL505824: inhibitor of OPRL1
CHEMBL264084: inhibitor of OPRL1
CHEMBL415584: inhibitor of OPRL1
CHEMBL229018: inhibitor of OPRL1
CHEMBL231661: inhibitor of OPRL1
CHEMBL269029: inhibitor of OPRL1
CHEMBL504872: inhibitor of OPRL1
Ac-RYYRIK-NH2: inhibitor of OPRL1
CHEMBL232273: inhibitor of OPRL1
CHEMBL397761: inhibitor of OPRL1
CHEMBL234773: inhibitor of OPRL1
CHEMBL505874: inhibitor of OPRL1
CHEMBL1162358: inhibitor of OPRL1
CHEMBL1162359: inhibitor of OPRL1
CHEMBL414736: inhibitor of OPRL1
CHEMBL389665: inhibitor of OPRL1
CHEMBL390279: inhibitor of OPRL1
CHEMBL228965: inhibitor of OPRL1
CHEMBL415845: inhibitor of OPRL1
CHEMBL499157: inhibitor of OPRL1
CHEMBL444110: inhibitor of OPRL1
CHEMBL233287: inhibitor of OPRL1
CHEMBL443765: inhibitor of OPRL1
4-phenyl-1-(1-phenylethyl)piperidin-4-ol: inhibitor of OPRL1
CHEMBL392753: inhibitor of OPRL1
CHEMBL410979: inhibitor of OPRL1
CHEMBL511107: inhibitor of OPRL1
CHEMBL228687: inhibitor of OPRL1
CHEMBL403588: inhibitor of OPRL1
1-Benzyl-4-phenylpiperidin-4-ol: inhibitor of OPRL1
CHEMBL526142: inhibitor of OPRL1
CHEMBL398039: inhibitor of OPRL1
CHEMBL232067: inhibitor of OPRL1
CHEMBL436732: inhibitor of OPRL1
CHEMBL229017: inhibitor of OPRL1
CHEMBL257921: inhibitor of OPRL1
